Organism: Caenorhabditis elegans
Source: WormEnrichr
Each entry lists genes associated with a phenotype.

lysine chemotaxis defective WBPhenotype:0001565: kvs-1, mps-1, egl-32, odr-3, daf-25, egl-4
endogenous synaptic event frequency reduced WBPhenotype:0001319: unc-77, unc-55, npr-1, unc-43, syd-9, sek-1, dbl-1, syd-2
retarded seam cell fusion WBPhenotype:0002018: sea-2, ain-1, kin-19, alg-1, dcr-1
small RNA somatic expression variant WBPhenotype:0002147: rrf-3, eri-3, eri-5, drh-3, dcr-1
cell degeneration WBPhenotype:0000178: wrn-1, lin-24, lin-26, icd-1, deg-3
light body touch resistant WBPhenotype:0000398: unc-86, mps-1, deg-3, mec-10, mec-4, elp-1
ascaroside biosynthesis variant WBPhenotype:0002051: maoc-1, dhs-28, acox-1.1, acox-1.2, daf-22
gonad displaced WBPhenotype:0000667: cki-1, ten-1, snr-2, dig-1, pyp-1, lin-12, srpa-72
ventral nerve cord maintenance variant WBPhenotype:0001503: egl-15, sax-7, drp-1, zig-3, zig-4, dig-1, fzo-1, coq-1
colchicine resistant WBPhenotype:0000487: mkk-4, dlk-1, pqn-41, cebp-1, pmk-3
kinase activity reduced WBPhenotype:0002213: K08A8.4, lit-1, mek-1, cks-1, K08A8.8, mlk-1
right handed roller WBPhenotype:0000502: sqt-1, rol-9, sqt-2, dpy-2, rol-6
mRNA splicing variant WBPhenotype:0001834: xbp-1, smn-1, mlt-10, ire-1, prp-8, dpy-10, asd-2, pept-1
metabolite content increased WBPhenotype:0002357: grk-2, W02B3.8, haao-1, kmo-1, dpy-10, kynu-1
nose rounded WBPhenotype:0000322: mor-2, sma-8, mor-1, dpy-20, sma-1
nullo X gamete WBPhenotype:0001631: dpy-28, dpy-26, him-4, him-3, him-6, xpf-1, him-7
anterior posterior neurite growth variant WBPhenotype:0002393: vang-1, prkl-1, mig-5, lin-17, fmi-1, dsh-1, lin-44
extra linker cells WBPhenotype:0002189: mig-5, lin-17, wrm-1, Y48G8AL.15, dsh-2, pop-1, Y65B4BL.6
hypercontracted WBPhenotype:0000175: tni-3, unc-105, tni-1, unc-57, dyc-1, dys-1, dyb-1, pbo-5
muscle membrane potential variant WBPhenotype:0002166: dyc-1, dys-1, dyb-1, stn-1, slo-1
feeding behavior variant WBPhenotype:0000659: hlh-6, eat-2, rict-1, odd-2, odd-1, inx-16, frh-1
pharynx slippery WBPhenotype:0000335: gpb-2, eat-4, eat-13, H30A04.2, eat-20, eat-15
chemosensory behavior variant WBPhenotype:0001049: egl-3, eat-4, rgs-3, dcar-1, gcy-28, heri-1
larval growth slow WBPhenotype:0000685: fcd-2, mttu-1, eat-5, clk-2, ptrn-1, hut-1, noca-1, gip-2
isthmus corpus slippery WBPhenotype:0000334: gpb-2, eat-10, unc-36, eat-16, eat-17
early eggs laid WBPhenotype:0000546: ocrl-1, goa-1, pam-1, rsbp-1, eat-16
body bend variant WBPhenotype:0001703: abts-1, ocrl-1, calu-1, unc-49, rsbp-1, exoc-8, eat-16
ligand gated channel activity variant WBPhenotype:0001783: lev-1, nra-2, lev-8, rps-19, lev-10, eat-18
egg laying response to drug variant WBPhenotype:0001101: egl-1, unc-49, tdc-1, ser-1, hlh-17, 21ur-5298, egl-19, kcc-2
bursa morphology variant WBPhenotype:0000342: egl-2, rnt-1, let-23, unc-53, lon-1, unc-62
post translational processing variant WBPhenotype:0000122: egl-3, ddl-2, daf-2, sam-4, ddl-1
egg laying response to food variant WBPhenotype:0001073: nsy-1, tir-1, sek-1, 21ur-15583, flp-1, egl-4
pentanedione chemotaxis variant WBPhenotype:0001500: inx-19, nsy-1, egl-32, gcy-28, egl-4
transgene expression reduced male WBPhenotype:0001279: egl-46, hlh-2, nhr-67, cyb-3, sys-1, egl-5, zen-4, cdk-1
hindgut morphology variant WBPhenotype:0001298: egl-38, mab-9, sem-4, lin-49, peb-1, lin-48, lin-59, egl-5
serotonin induced pumping variant WBPhenotype:0000844: ser-3, ser-1, egl-30, gon-14, egl-8, ser-7, acy-1
Q lineage variant WBPhenotype:0000829: ham-1, egl-46, egl-13, unc-86, egl-44
anchor cell fusion defective WBPhenotype:0001508: egl-38, egl-13, aff-1, vrk-1, nhr-67, lin-11
hermaphrodite mating variant WBPhenotype:0004001: F59G1.4, egl-13, lin-4, F59G1.10, lin-26, F59G1.12, F59G1.13
serotonin resistant WBPhenotype:0000024: egl-15, egl-24, ser-5, mig-12, egl-31, T19A6.1, paqr-2

Collection: Phenotypes WormBase 2018
